microRNA set: RP11-712L6.5
Species: Homo sapiens
Database: miEAA, NPInter mature

microRNAs (3):
hsa-miR-217-5p, hsa-miR-33a-3p, hsa-miR-363-5p
